GO term: glutamatergic synapse
Species: Gallus gallus
Database: Gene Ontology annotations
Description: A synapse that uses glutamate as a neurotransmitter.
Identifier: GO:0098978
Parent terms: is a synapse
Child terms with annotated genes: asymmetric, glutamatergic, excitatory synapse (9)
Aspect: cellular component
Evidence codes: IBA biological aspect of ancestor; IDA direct assay; IEA electronic annotation; IMP mutant phenotype

Genes annotated directly (5):
- AGRN (agrin): is active in, IDA (part of retina) PMID:10594644
- MAGI1 (membrane associated guanylate kinase, WW and PDZ domain containing 1): is active in, IDA (part of retina) PMID:20219992
- NETO1 (neuropilin and tolloid like 1): is active in, IEA | located in, IEA
- NRG3 (neuregulin 3): is active in, IEA | located in, IEA
- SEMA3A (semaphorin 3A): is active in, IDA (part of cerebral cortex) PMID:16540575; IMP (part of cerebral cortex) PMID:16540575; IBA

Genes annotated directly: is active in, IEA (223):
ABLIM3, ACAN, ACTC1, ADAM10, ADAM23, ADCY1, ADORA2B, AGO2, AKAP9, ALS2, ANO1, ANP32E, AP2B1, AP3D1, AP3M2, ARHGAP22, ARHGAP39, ARPC1A, ARPC2, ARPC5L, ATAD1, BRAF, BRINP1, BTBD9, C1QA,
C1QL2, C1QL3, C9orf72, CACNB4, CACNG2, CACNG3, CACNG4, CADM1, CAP1, CASR, CBLN2, CBLN3, CDC42, CDH10, CDH11, CDH6, CDH8, CLTC, CNNM2, CNRIP1, CNTN1, CNTNAP1, CORO1B, CPLX1, CPLX2,
CPSF2, CRELD1, CRTAC1, CSMD2, CSPG5, CTBP1, CTBP2, CTNNB1, CUL3, DAB1, DACT1, DAPK1, DCX, DGCR8, DGKB, DGKE, DISC1, DIXDC1, DLG1, DLG2, DLG5, DRD4, DROSHA, DVL1, EEA1,
EGLN1, ELMO1, EPHA4, EPHA7, EPHB1, EPHB2, ERBB4, FAM107A, FBXL20, FBXO2, FBXO45, FGF22, FILIP1, FLRT2, FLRT3, FXR1, FZD3, FZD4, GABRR1, GIPC1, GPC4, GRID2, GRIK3, GRIN2C, GRIN3A,
GRM1, GRM3, GRM7, GUCY1A3, HCN1, HIP1, HOMER1, HOMER2, HRAS, HSPA8, IGF1, IL1RAP, IL1RAPL2, IQSEC1, ITGA3, ITGB1, ITGB3, KCND2, KPNA1, LAMA5, LGI1, LIN7C, LOC107049953, LRRK2, LRRTM3,
LZTS1, MAP1B, MIB1, MYH10, MYO6, NAPB, NBEA, NCDN, NEDD4, NETO2, NEURL1, NGEF, NOTCH1, NPTX1, NPTX2, NPTXR, NRG1, NTN1, NXPH1, OGT, OPHN1, OSBPL2, PACSIN2, PAFAH1B1, PAK2,
PCDH17, PDE10A, PDXP, PFN2, PHF24, PI4K2A, PLAT, PLCB1, PLEKHA5, PLPPR4, PLXND1, PPFIA4, PPM1H, PPP3R1, PRICKLE1, PRKAR1A, PRKAR2B, PRSS12, PSEN1, PTK2B, PTPRD, PTPRS, PURA, RAB11A, RAB17,
RABEP1, RAC1, RAP1B, RASGRF2, RGS7, RGS7BP, RGS9, RPS6KB1, RPSA2, S1PR2, SEMA4B, SHISA9, SLC17A5, SLC17A8, SLC1A2, SLC30A3, SLC9A6, SNAP25, SNX27, SORCS3, SPARCL1, SPTB, SPTBN2, SRCIN1, SUMO3,
SV2A, SYNPO, SYT17, SYT4, TAFA4, THY1, TNR, TPD52, TRIO, UBE2I, UBE3A, UBE3B, USP14, VANGL2, VHL, VPS18, VPS35, VWC2, WASF3, YWHAH, YWHAZ, ZDHHC17, ZDHHC5

Genes annotated directly: is active in, IBA; IEA (24):
BCR, NSG1, CASKIN1, NRP2, DGKI, BSN, CNKSR2, CBLN1, SLITRK1, HMP19, DRD2, LRRC4C, LOC121106448, DLGAP2, PTPRO, TRAF6, GRASP, CTTNBP2, LRFN5, DLGAP4, SLITRK4, SRGAP2, CADPS2, DLGAP3

Genes annotated directly: is active in, IBA (26):
ABR, ADGRA1, ADGRL3, ANKS1B, ARHGAP33, ASIC1, CADPS, CTTN, DBN1, DBNL, DGKZ, DLGAP1, EFNB1, INPP4A, LOC107056280, PCDH7, PCDH9, PCLO, RIMBP2, SH3GL1, SH3GL2, SH3GL3, SIPA1L2, TANC1, TENM1,
TENM2

Genes annotated directly: located in, IEA (9):
GSG1L2, CYTIP, SYN2, GSG1L, ATP2B4, EPS8, BTBD11, SLC4A8, ATP2B2

Further genes annotated to more specific terms (6):
- MGLL (monoglyceride lipase)
- ADGRB3 (adhesion G protein-coupled receptor B3)
- C1QL1 (complement C1q like 1)
- PLXNA4 (plexin A4)
- SORT1 (sortilin 1)
- PLXNC1 (plexin C1)
